# branchiomeric skeletal muscle development

Organism: Mus musculus
Source: Gene Ontology annotations
Aspect: biological process
Evidence codes: IGI genetic interaction; IMP mutant phenotype

The process whose specific outcome is the progression of the branchiomeric skeletal muscle over time, from its formation to the mature structure. The branchiomeric muscle is derived from cranial mesoderm and controls facial expression, pharyngeal and laryngeal function, operating the jaw. The muscle begins its development with the differentiation of the muscle cells and ends with the mature muscle. Branchiomeric muscles of mammals correspond to the gill musculature of fish.

Genes annotated directly (3):
- Msc (musculin): involved in, IGI with Tcf21 PMID:12493912
- Pitx1 (paired-like homeodomain transcription factor 1): acts upstream of or within, IMP (results in development of 1st branchial arch) PMID:17384148
- Tcf21 (transcription factor 21): involved in, IGI with Msc PMID:12493912

Identifier: GO:0014707
Parent terms: is a muscle organ development; is a skeletal muscle tissue development
